# structural constituent of muscle

Organism: Sus scrofa
Source: Gene Ontology annotations
Aspect: molecular function
Evidence codes: IBA biological aspect of ancestor; IDA direct assay; IEA electronic annotation; ISS sequence or structural similarity

The action of a molecule that contributes to the structural integrity of a muscle fiber.

Genes annotated directly (4):
- MYBPC3 (myosin binding protein C3): enables, IBA; IEA
- CAPN3 (calpain 3): enables, ISS
- CSRP3 (cysteine and glycine rich protein 3): enables, IBA; IEA
- MYL6 (myosin light chain 6): enables, IDA PMID:16953301; IEA; IBA

Genes annotated directly: enables, IBA (8):
CSRP1, CSRP2, MYBPC1, MYBPC2, MYBPH, MYOM1, MYOM2, MYOM3

Genes annotated directly: enables, IEA (5):
JPH1, KRT18, KRT19, PDLIM3, A0A8W4FGV4

Identifier: GO:0008307
Parent terms: is a structural molecule activity
